# membrane repolarization

Organism: Gallus gallus
Source: Gene Ontology annotations
Aspect: biological process
Evidence codes: IEA electronic annotation

The process in which ions are transported across a membrane such that the membrane potential changes in the repolarizing direction, toward the steady state potential. For example, the repolarization during an action potential is from a positive membrane potential towards a negative resting potential.

Genes annotated directly: involved in, IEA (10):
- ATP1A1 (ATPase Na+/K+ transporting subunit alpha 1)
- ATP1B1 (ATPase Na+/K+ transporting subunit beta 1)
- ATP1B3 (ATPase Na+/K+ transporting subunit beta 3)
- KCND2 (potassium voltage-gated channel subfamily D member 2)
- KCNE1 (potassium voltage-gated channel subfamily E regulatory subunit 1)
- KCNE2 (potassium voltage-gated channel subfamily E regulatory subunit 2)
- KCNH2 (potassium voltage-gated channel subfamily H member 2)
- KCNIP2 (potassium voltage-gated channel interacting protein 2)
- KCNQ1 (potassium voltage-gated channel subfamily Q member 1)
- SLC24A4 (solute carrier family 24 member 4)

Further genes annotated to more specific terms (11):
KCNH6, KCNE5, KCNJ8, KCNJ2, KCNE3, KCNJ5, KCNK16, DLG1, KCNE4, A0A8V1A1B4, KCNA1

Identifier: GO:0086009
Parent terms: is a regulation of membrane potential
Child terms with annotated genes: membrane repolarization during action potential (15); cardiac muscle cell membrane repolarization (13)
